# PPP1R14B

Organism: Homo sapiens
Source: miEAA, miRTarBase mature

microRNAs (13):
hsa-miR-26b-5p, hsa-miR-5681b, hsa-miR-1911-3p, hsa-miR-367-5p, hsa-miR-4650-5p, hsa-miR-6886-5p, hsa-miR-5089-3p, hsa-miR-6840-5p, hsa-miR-33b-5p, hsa-miR-137-3p, hsa-miR-615-3p, hsa-miR-4733-3p, hsa-miR-593-5p
